Organism: Mus musculus
Source: Enrichr library miRTarBase 2017
Set type: experimentally supported targets of a microRNA
Resource: http://mirtarbase.mbc.nctu.edu.tw/

Genes (30):
Mef2c Bmp4 Pcdh10 Ptp4a2 Il10rb Kdm2a Ulk1 Ubxn2a Zbtb41 Stat3 Fgfr1op2 Egr2 Morf4l1 Neurl1b Ago4 Klf9 Mapk14 Cd28 Fam227a Timp2 Cybb Bcl2l11 Id1 Larp1 Mctp2
Nedd4l St8sia3 Ppp1r3b Pdp2 Smad5

Gene set: mmu-miR-106b-5p
